Organism: Mus musculus
Source: miEAA, miRWalk GO mature

microRNAs (6):
mmu-miR-124-3p, mmu-miR-136-5p, mmu-miR-181a-5p, mmu-miR-30e-5p, mmu-miR-362-5p, mmu-miR-425-5p

microRNA set: GO0010212 response to ionizing radiation
